GO term: adenine biosynthetic process
Species: Bos taurus
Database: Gene Ontology annotations
Description: The chemical reactions and pathways resulting in the formation of adenine, 6-aminopurine, one of the five main bases found in nucleic acids and a component of numerous important derivatives of its corresponding ribonucleoside, adenosine.
Identifier: GO:0046084
Synonyms: adenine anabolism; adenine biosynthesis; adenine formation; adenine synthesis
Parent terms: is a purine nucleobase biosynthetic process; is a adenine metabolic process
Child terms with annotated genes: adenine salvage (1)
Aspect: biological process
Evidence codes: IBA biological aspect of ancestor

Genes annotated directly (1):
- GART (phosphoribosylglycinamide formyltransferase, phosphoribosylglycinamide synthetase, phosphoribosylaminoimidazole synthetase): involved in, IBA

Further genes annotated to more specific terms (1):
- APRT (adenine phosphoribosyltransferase)
